OTUD7B (Homo sapiens): relations recorded in MSigDB transcription factor motif sets

OTUD7B has its expression controlled by ALX1; ATP12A; E2F1; E2F4; ESR1; FOXC1; FOXF2; FOXO1; FOXO4; GTF3A; HNF4A; HOXA5; MAZ; MEF2A; NFE2; NR2F2; PAX4; PAX5; POU1F1; POU2F1; POU6F1; PPARA; RB1; RFX1; RXRB.
OTUD7B has its expression controlled by SOX9; SP1; SRY; TCF3; TFAP2C; TFDP1; TFDP2; TRAF4; VDR; VSX1; ZEB1.